# N-acetyltransferase activity

Organism: Gallus gallus
Source: Gene Ontology annotations
Aspect: molecular function
Evidence codes: IBA biological aspect of ancestor; IEA electronic annotation; ISS sequence or structural similarity

Catalysis of the transfer of an acetyl group to a nitrogen atom on the acceptor molecule.

Genes annotated directly (3):
- A0A8V0YU79: enables, IEA; IBA
- NAT8L (N-acetyltransferase 8 like): enables, IEA; IBA
- SAT1 (spermidine/spermine N1-acetyltransferase 1): enables, ISS; IEA

Genes annotated directly: enables, IEA (10):
NAT9 NAT10 LOC107056278 A0A8V1AH72 ESCO1 NAT8B SMARCE1 AANAT NAA10 LOC121108905

Further genes annotated to more specific terms (43):
- LOC121111906 (general transcription factor 3C polypeptide 4)
- PNAT3 (PNAT3 N-acetyltransferase, pineal gland isozyme NAT-3)
- NAA30 (N(alpha)-acetyltransferase 30, NatC catalytic subunit)
- KAT6A (lysine acetyltransferase 6A)
- GTF2B (general transcription factor IIB)
- USP22 (ubiquitin specific peptidase 22)
- ING4 (inhibitor of growth family member 4)
- PHF10 (PHD finger protein 10)
- NAA40 (N(alpha)-acetyltransferase 40, NatD catalytic subunit)
- CREBBP (CREB binding protein)
- A0A8V0X885
- MCM3AP (minichromosome maintenance complex component 3 associated protein)
- ING3 (inhibitor of growth family member 3)
- TAF1 (TATA-box binding protein associated factor 1)
- KAT7 (lysine acetyltransferase 7)
- KAT6B (lysine acetyltransferase 6B)
- NAA20 (N(alpha)-acetyltransferase 20, NatB catalytic subunit)
- HGSNAT (heparan-alpha-glucosaminide N-acetyltransferase)
- A0A8V0X4Y2
- HAT1 (histone acetyltransferase 1)
- TAF9 (TATA-box binding protein associated factor 9)
- LNAT (N-acetyltransferase, liver isozyme)
- KAT14 (lysine acetyltransferase 14)
- CLOCK (clock circadian regulator)
- BRD1 (bromodomain containing 1)
- MEAF6 (MYST/Esa1-associated factor 6)
- EP300 (E1A binding protein p300)
- JADE1 (jade family PHD finger 1)
- ESCO2 (establishment of sister chromatid cohesion N-acetyltransferase 2)
- KAT2B (lysine acetyltransferase 2B)
- KAT2A (lysine acetyltransferase 2A)
- BRPF3 (bromodomain and PHD finger containing 3)
- NAA60 (N-alpha-acetyltransferase 60, NatF catalytic subunit)
- PNAT10 (N-acetyltransferase, pineal gland isozyme NAT-10)
- ATF2 (activating transcription factor 2)
- NCOA3 (nuclear receptor coactivator 3)
- BRPF1 (bromodomain and PHD finger containing 1)
- TAF10 (TATA-box binding protein associated factor 10)
- A0A8V0X4X8
- NCOA1 (nuclear receptor coactivator 1)
- NAA50 (N(alpha)-acetyltransferase 50, NatE catalytic subunit)
- BLOC1S1 (biogenesis of lysosomal organelles complex 1 subunit 1)
- GNPNAT1 (glucosamine-phosphate N-acetyltransferase 1)

Identifier: GO:0008080
Parent terms: is a acetyltransferase activity
Child terms with annotated genes: aralkylamine N-acetyltransferase activity (1); arylamine N-acetyltransferase activity (4); diamine N-acetyltransferase activity (1); glucosamine 6-phosphate N-acetyltransferase activity (1); heparan-alpha-glucosaminide N-acetyltransferase activity (1); protein N-acetyltransferase activity (42); tRNA cytidine N4-acetyltransferase activity (1); mRNA cytidine N-acetyltransferase activity (1); 18S rRNA cytidine N-acetyltransferase activity (1)
